# positive regulation of mitochondrial depolarization (GO:0051901)

Organism: Mus musculus
Source: miEAA, GO Annotations indirect mature

microRNAs (28):
- mmu-miR-129-1-3p
- mmu-miR-876-3p
- mmu-miR-344d-3p
- mmu-miR-24-3p
- mmu-miR-30d-5p
- mmu-miR-3071-5p
- mmu-miR-3064-5p
- mmu-miR-5135
- mmu-miR-410-3p
- mmu-miR-7a-5p
- mmu-miR-15a-5p
- mmu-miR-140-5p
- mmu-miR-1896
- mmu-miR-713
- mmu-miR-30c-5p
- mmu-miR-3089-5p
- mmu-miR-3085-3p
- mmu-miR-30e-5p
- mmu-miR-1195
- mmu-miR-384-5p
- mmu-miR-344e-3p
- mmu-miR-3971
- mmu-miR-30a-5p
- mmu-miR-216b-5p
- mmu-miR-30b-5p
- mmu-miR-129-2-3p
- mmu-miR-26a-5p
- mmu-miR-1199-5p
